Relations of Homo sapiens FOXB1 in MSigDB transcription factor motif sets, through Pathway Commons

FOXB1 has its expression controlled by ALX1; ATP12A; CRX; CUX1; FOXA1; FOXA2; FOXD1; FOXD3; FOXF2; FOXJ2; FOXO3; FOXO4; FOXQ1; GTF2A1; GTF2A2; HMGA1; HOXA9; HSF1; LEF1; MAZ; MEIS1; POU2F1; SMAD3; SMAD4; SOX5.
FOXB1 has its expression controlled by SP1; SRY; STAT6; TAL1; TCF3; TCF4; TRAF4; VDR; VSX1; ZEB1.